# sterigmatocystin metabolic process

Organism: Aspergillus nidulans FGSC A4
Source: Gene Ontology annotations
Aspect: biological process
Evidence codes: IMP mutant phenotype

The chemical reactions and pathways involving sterigmatocystin, a carcinogenic mycotoxin produced in high yields by strains of the common molds.

Genes annotated directly (3):
- ANIA_05028 (protein ppoC): acts upstream of or within, IMP PMID:16420358
- hdaA (histone deacetylase HDA1): acts upstream of or within, IMP PMID:17616629
- laeA (protein laeA): acts upstream of or within, IMP PMID:18556559

Further genes annotated to more specific terms (46):
sfaD ppoA ANIA_03522 stcU stcB swtcG stcJ rsmA velB stcS stcK stcF fluG stcI tdiB ANIA_10811 mcsA fadA mdpG stcN ANIA_05324 stcC napA ANIA_01202 orsA
fhpA stcO stcV P9WEP8 rcoA sumO stcT stcE stcW stcA mpkB brlA ace1 lreA ANIA_00082 aflR stcQ stcL gpgA tdiE flbA

Identifier: GO:0045460
Synonyms: sterigmatocystin metabolism
Parent terms: is a toxin metabolic process
Child terms with annotated genes: sterigmatocystin biosynthetic process (46); sterigmatocystin catabolic process (1)
